Set: Malignant cylindroma
Species: Homo sapiens
Database: Enrichr library Rare Diseases GeneRIF ARCHS4 Predictions
Set type: genes associated with a disease
Resource: https://www.ncbi.nlm.nih.gov/gene/about-generif

Genes (200):
MOGS, MYH9, XPO1, KIF20A, ANKRD52, POFUT1, E2F1, KDM5C, SACK1H, P4HB, SERBP1, CKAP5, UPF1, KHSRP, TNFRSF12A, PTPRK, SURF4, JPT2, NCAPD2, PDIA4, RACGAP1, LAD1, KIRREL1, SMC4, GCN1,
ITGA3, IQGAP3, KPNB1, MYO1C, CNOT1, RAD23B, YAP1, SZRD1, ACTN1, EIF3B, IRAK1, WDR1, PLXNB2, CARM1, PSMD3, MYBL2, FLII, PKP3, CTNND1, TMEM63B, TKT, ERF, INCENP, EIF3A, TRAF7,
KIFC1, TPM4, PES1, TPX2, LIMA1, SND1, GIPC1, TFDP1, PRPF8, EEF2, UBE3C, CDC20, LRRC59, PERP, ATAD2, FAM120A, GATAD2A, HNRNPUL1, LASP1, KIF2C, LMNB1, NUP153, PTPA, PLCB3, NAA50,
HDGF, RARG, MGAT4B, YBX1, PRC1, TAOK2, ADIPOR2, TRIP12, MLEC, HCFC1, GPR107, BCAR1, CRTAP, ICMT, GALNT2, TAF15, CCNA2, INF2, NFE2L1, HUWE1, ILF3, ADAM15, SMARCD2, CLTC, MYBBP1A,
MCM4, HEATR1, VANGL1, NDST1, STK24, LAMC1, PKM, TCF19, PRKDC, CHD4, ABL1, AKT1, ITPR3, ARHGAP11A, CAD, ACTN4, LMNB2, LRP5, HDLBP, CERS2, CAPN1, EIF4H, SPAG5, NUP205, PRPF19,
TM9SF3, ZFP91, DDB1, ETF1, CAPNS1, CTNNA1, ZDHHC5, SUPT6H, EIF4G1, AP3D1, CALR, CLUH, CNOT12, SHC1, GTF3C1, NACC1, APH1A, DSG2, FOXM1, HNRNPL, CANX, IPO7, SNX33, CAPN2, SERPINH1,
TRIM28, HNRNPF, FLNA, LARP1, BLTP2, NHSL3, WDR5, AHCY, SSRP1, U2AF2, DAG1, CDC42BPB, SEC61A1, SLC1A5, SCRIB, MYOF, SLC39A7, EPHB4, IARS2, PIP5K1A, CEP55, GANAB, PTBP1, ANLN, NOP9,
EPHA2, VARS1, ANO6, VCP, HNRNPU, PIEZO1, PRRC2A, GNG12, NCAPG2, INTS1, RANGAP1, LMNA, HYOU1, XPOT, RCC2, PTPN11, SLC4A2, SENP3, SLC7A1, FLNB, NIBAN2, HNRNPAB, JUP, CENPB, SMG5
